Organism: Drosophila melanogaster
Source: Gene Ontology annotations
Aspect: biological process
Evidence codes: IMP mutant phenotype

Genes annotated directly (2):
- Gfat1 (Glutamine:fructose-6-phosphate aminotransferase 1): involved in, IMP PMID:32615907
- Gfat2 (Glutamine:fructose-6-phosphate aminotransferase 2): involved in, IMP PMID:32615907

Further genes annotated to more specific terms (6):
Gnpnat Gale nst Oscillin mmy Nagk

GO term: UDP-N-acetylglucosamine metabolic process
The chemical reactions and pathways involving UDP-N-acetylglucosamine, a substance composed of N-acetylglucosamine, a common structural unit of oligosaccharides, in glycosidic linkage with uridine diphosphate.
Identifier: GO:0006047
Synonyms: UDP-N-acetylglucosamine metabolism
Parent terms: is a amino sugar metabolic process; is a nucleotide-sugar metabolic process
Child terms with annotated genes: UDP-N-acetylglucosamine biosynthetic process (8)
